Disease: mirror movements 4
Species: Rattus norvegicus
Database: Alliance of Genome Resources disease annotations
Description: A congenital mirror movement disorder that has material basis in heterozygous mutation in the NTN1 gene on chromosome 17p13.
Identifier: DOID:0070638
Synonyms: MRMV4
Parent terms: is a autosomal dominant disease; is a congenital mirror movement disorder; is a Dyskinesias
Evidence codes: IEA electronic annotation

Associated genes (1):
- Ntn1 (netrin 1): implicated via orthology, IEA based on NTN1 (Hsa)
